microRNA set: CYB5B
Species: Homo sapiens
Database: miEAA, miRTarBase mature

microRNAs (22):
hsa-miR-1226-3p, hsa-miR-28-3p, hsa-miR-30b-5p, hsa-miR-3148, hsa-miR-34a-5p, hsa-miR-3663-5p, hsa-miR-3688-3p, hsa-miR-4423-5p, hsa-miR-4694-3p, hsa-miR-4699-3p, hsa-miR-4781-3p, hsa-miR-548a-3p, hsa-miR-548ar-3p, hsa-miR-548az-3p, hsa-miR-548e-3p, hsa-miR-548f-3p, hsa-miR-5582-3p, hsa-miR-6124, hsa-miR-6131, hsa-miR-6501-5p, hsa-miR-6782-5p, hsa-miR-744-3p
